cellular response to heparin
Mus musculus, Gene Ontology annotations

Any process that results in a change in state or activity of a cell (in terms of movement, secretion, enzyme production, gene expression, etc.) as a result of a heparin stimulus.

Identifier: GO:0071504
Parent terms: is a response to heparin; is a cellular response to nitrogen compound; is a cellular response to oxygen-containing compound
Aspect: biological process
Evidence codes: IDA direct assay; IEA electronic annotation; ISO sequence orthology; ISS sequence or structural similarity

Genes annotated directly (3):
- Sox9 (SRY (sex determining region Y)-box 9): involved in, IDA PMID:21512138
- Egr1 (early growth response 1): involved in, ISS; ISO
- Slit2 (slit guidance ligand 2): involved in, IEA; ISO
